glucose metabolic process (GO:0006006)
Drosophila melanogaster, FlyEnrichr library GO Biological Process 2018

Set type: genes annotated to a Gene Ontology biological process

Genes (17):
- CG9961 (uncharacterized protein)
- CG4988 (uncharacterized protein)
- G6P (Glucose-6-Phosphatase)
- Tpi (Triose phosphate isomerase)
- Pgk (Phosphoglycerate kinase)
- Hex-t2 (Hexokinase testis 2)
- CG7322 (uncharacterized protein)
- Gld (Glucose dehydrogenase)
- HHEX (Hematopoietically expressed homeobox)
- PhKgamma (Phosphorylase kinase gamma)
- CG32444 (uncharacterized protein)
- CG10996 (uncharacterized protein)
- Pgm1 (Phosphoglucose mutase 1)
- Pgi (Phosphoglucose isomerase)
- fbp (fructose-1,6-bisphosphatase)
- CG32445 (uncharacterized protein)
- CG10467 (uncharacterized protein)
